Organism: Homo sapiens
Source: Harmonizome dataset CCLE Cell Line Gene CNV Profiles
Set type: cell line
Association: gene-cell line associations by copy number variation of gene across cell lines
Measurement: copy number variation by microarray

High copy number (1):
- SPATA31C1 (SPATA31 subfamily C member 1)

Low copy number (41):
CGNL1, GALM, FGF10, LINC00707, LOC221122, LINC00910, WDR17, SEZ6L, RYR2, CACNB2, TAS2R19, OR1C1, MYCBP2, CFHR1, KRT85, LYG2, ZNF804B, CHLSN, MTUS2, IMPA2, FMN1, ASB2, GRIP1, NBR2, ADAMTS17,
TRIML1, TXLNB, L3MBTL4, NLGN1, SLC39A11, RAD51B, MOB2, GSG1L, OVOL1, BRD9, CD300C, OPCML, BRCA1, ZNF630, SSX6P, KIR2DS4

Set: TE125T
disease: rhabdomyosarcoma (Cell Line Ontology, CLO_0009289)
